Organism: Mus musculus
Source: Gene Ontology annotations
Aspect: biological process
Evidence codes: IMP mutant phenotype; ISS sequence or structural similarity

Genes annotated directly (1):
- Slco2b1 (solute carrier organic anion transporter family, member 2b1): acts upstream of or within, IMP (occurs in microglial cell) PMID:35714613; ISS (occurs in microglial cell) PMID:35714613

GO term: heme import into cell
The directed movement of a heme from outside of a cell into a cell. This may occur via transport across the plasma membrane or via endocytosis.
Identifier: GO:0140420
Parent terms: is a heme transport; is a iron import into cell
